# TSHZ2 (teashirt zinc finger homeobox 2)

Organism: Homo sapiens
Source: ChEA3 tissue library, prostate
Content: genes co-expressed with the factor in samples of this tissue

Co-expressed genes (300):
ARID1B, ZBTB20, CFLAR, ATXN1, ZNF814, ENOSF1, TCF4, RP11-124L9.2, LPP, BAZ2B, ANKRD36, N4BP2L2, SHPRH, REV3L, RORA, POLR2J3, NKTR, NPIPB4, TNRC6B, ZNF562, ATXN3, GTF2IRD2, CARINH, ZNF875, AP000347.2,
SORBS2, SMAD2, MBD5, MPDZ, HOOK3, CCDC125, AHI1, RUNX1T1, PNISR, PLEKHA5, CC2D2A, LRCH3, AC073333.1, DMD, PAPPA, NHSL2, ARL17B, TRIM56, TVP23C, LDLRAD4, GK5, WDR27, CSPG4P12, AC009060.1, MEIS1,
SYNE1, DDX17, UTRN, ZMAT1, SLC25A27, INO80D, WTIP, PLA2R1, AOPEP, CATSPER2, LRRC37A3, PHC3, NOTCH2NLA, PBX1, SECISBP2, APOL4, ALPK1, ACOT11, FAM241A, SPDYE16, MDM4, HLA-DQA1, AL136097.1, ZNF333, REL,
PARD3B, TRIM38, GPRASP1, SYTL4, RP11-188C12.2, AKR1B15, NFIB, ZNF493, FARP1, ZNF587B, PPP1R12B, PFN1P2, PCSK7, ZNF292, ARMCX4, FGF13, CA5B, STARD9, GPM6B, MYO9A, ABI2, FRMD4A, SMG1, ERVW-1, ICA1L,
ZNF224, MACF1, AGO3, RP11-437B10.1, POU5F2, NOPCHAP1, THADA, RBM47, GTF2IRD2B, STAG3, ZNF506, ZNF445, ITGA1, ZNF841, MLYCD, PSMG4, RGPD5, MPV17L, PREX2, ECHDC2, FBXL20, C2CD3, UBAP1L, SYNPO2, SPATA31G1,
KLRD1, SMG1P7, RP11-274B21.1, TACC1, ABCA5, LRRTM2, RGPD6, MAPK10, SETBP1, ABCA6, ZNF483, CHD9, RUFY3, ZNF587, GCC2, B4GALNT2, TTLL3, ZNF704, BLTP1, CARD8, ZFP14, CPLANE1, MAGI2, SHROOM4, RBMS3,
GOLGA2P5, L3MBTL1, DIP2C-AS1, TET2, XAF1, ALG13, NEDD4, ZNF439, UNC80, EFHC1, ZNF577, ANKRD44, ZNF37BP, CDKL5, ESR1, ATXN7, DDX3P1, ARL17A, CLN5, CFAP44, ZNF33A, UNC5C, ZEB2, HELB, MACROD2,
TCF7, RP11-9J18.1, ABCA8, FSIP2, NPIPB5, NPHP3, ZNF280D, TCAF2, ANKLE1, BNC2, OPHN1, PRSS48, UBN2, TNS1, CLEC2D, AFF1, RP11-10O17.1, SMG1P1, ABCA9, MYO1F, CEP43, FAM120B, TIAM2, KMT2A, KLF8,
KCNMB1, LRP2BP, SPDYE15, CHD2, KYNU, RPAP2, KANSL1, MTRFR, GRK3, ZNF331, AKAP13, ZNF767P, OGG1, PHYKPL, PIEZO2, TSSC2, AC074141.3, LRRN3, FRK, CRYBB2P1, CYB5R4, BCAS3, AL023806.1, COL4A3, CHST12,
INTS6, ZNF83, CEP68, FAM47E, CPNE4, ATP9B, SMARCA2, MED28, VMP1, ZNF662, ZNF793, AAK1, MYORG, CLMN, GPATCH2L, RP11-1023L17.1, ARHGEF38, ANKRD12, SMG6, AMN1, CCDC122, SPDYA, SLC8A1, LINC02898, DPY19L2P2,
CNKSR3, NRIP2, NME9, TBCK, KDM5D, RP11-1264N5.1, MTMR10, CACNB4, ZNF233, MRTFB, CDRT4, ARL10, INTU, ZNF277, GARRE1, NBPF9, SLC27A1, ZNF891, PDE5A, CACNB2, AC092881.1, TAS2R30, LRCH1, RASGEF1B, TNRC6A,
SLFN12L, RREB1, TTC3, SBF2, DPY19L3, HERC2P9, PHLDB1, TPM1, BOD1L1, TIGD1, FAM221A, EFCAB13, ANKRD36B, ZNF417, PDE6A, GSDMB, ATXN2, ZNF26, ZNF586, ZNF354B, ZNF532, CD302, RP11-347C12.1, NSUN7, RP11-455G16.1
